CA1 field, left
Homo sapiens, Harmonizome dataset Allen Brain Atlas Adult Human Brain Tissue Gene Expression Profiles

Set type: tissue
Association: gene-tissue associations by differential expression of gene across tissues
Measurement: gene expression by microarray

High expression (1638):
SKA3, FAM25A, HNRNPLL, LIPC, NCAPG2, MAN1A1, LANCL2, HSPA14, TMEM181, CHPF, FIBCD1, PTPN9, NF2, GIT1, HSPH1, COL4A1, TLE1, COL4A2, PTPRN2, RPS6KC1, DOCK4, NEDD4L, PTPN13, MTHFD1, PKP2,
R3HDM4, COL5A2, DOK6, POU3F1, TSPAN16, RAB39B, GABRA3, USP25, PPP3R1, GNAQ, THBS3, MAPKAPK5, NDUFA3, TSNAX, EFL1, THSD4, LMBRD2, KLHDC7B, PACS1, VXN, LDOC1, SNUPN, ZNF184, ARPC2, AP3S1,
EGLN1, CDC5L, SH3BGRL, FARP1, RFK, GTF3A, RAVER2, MOB1B, PI15, KCTD13, ECPAS, PTTG2, C9orf78, KPNA2, FKBP1B, KL, CRNKL1, HS6ST3, PTTG3P, DDX20, RASGEF1A, CCBE1, MAGEC3, PLPPR4, DLG3,
PTTG1, DLGAP4, CCDC112, ZWINT, PCDHGC5, PHF14, AP5S1, PGAM5, DDX41, USP46, SH3RF1, CCN3, UFM1, EXOC6, ACTR3BP2, WDHD1, ACTR3B, PTPRA, NUP93, PPP1R9B, SLC8A1, WDR86, SEPHS2, FAM25C, RGS7,
MRPL1, CALHM6, SUB1, CATSPERZ, TNFRSF14, YJEFN3, ZNF517, ZCWPW2, NDUFAF8, LOC391722, MET, PPARG, RFC5, PIK3R2, PEX5L, BHLHE22, LRP1B, RRP1, ZPR1, HIGD2B, DYNLL1, ITFG1, CCDC34, MOCS2, MYL12B,
CDC37L1, ARHGAP10, MARK4, LTV1, PRKCI, NBN, SNX32, CPNE8, KIAA0319, KSR2, DDX10P2, MRC1, PANK2, CCZ1, TRAPPC6B, ARPC5, GPD2, SYNGAP1, SLC39A2, COL24A1, ZNF667, FAM151B, ZNF277, WIPF3, CEMIP2,
NSUN3, TBC1D26, HRK, DACH2, FILIP1, CORO1C, ZNF189, JPH3, CLSPN, PPP3CA, PPFIBP1, CLMB, SNTG1, MAPKAPK5-AS1, ARPC5L, CTXN1, RIPOR2, SYT5, CCNY, ALPK1, PLK2, SAMD3, ACTR2, CRYGN, TDRD9,
ANKS1B, NEUROG2, COPS9, TRAF3, KCNN2, CACNA2D1, PRRT1, OXCT1, ACTR3, MRPL3, SLITRK2, MYO16, ABRACL, PSMD11, CHCHD6, MMD, ITGA8, PACRGL, PRMT3, FBXO34, DYRK2, UBE3A, ACTB, FRRS1L, CNIH2,
GMDS, PRKCG, WASL, CDK17, LRIF1, APLF, EFCAB5, YWHAZ, ATP6V1H, METTL1, CDC40, PRSS12, PPP3CB, GRIA2, CNKSR2, RARRES1, PNO1, GRIA3, AP2B1, TBC1D1, LARGE1, CAPZB, RTF1, PHTF2, INKA2,
TMOD3, AKIRIN2, STIM2, ARL15, KLHL11, ALDH8A1, RPP30, MAP2, RHOT1, DCDC2B, ERLIN1, RAB2A, ASTN1, CPT1C, MTMR1, PPP3R2, PLPPR2, OVCH1, CAP2, ZNF18, ST6GALNAC5, UBE2B, GRB2, PALMD, TMSB4X,
WASF1, TSC22D1, UGGT2, ZBTB2, ARF1, CLIC6, MAPK8IP1, LOC100133211, TMEM74, ARNT2, DUSP4, MSH3, GRM5, PRICKLE2, LRRFIP1, TCEAL1, LOC440934, BRMS1, CHMP1A, EXT1, IRS2, SSX2B, BBLN, NCKAP1, TOPBP1,
TBC1D28, ATXN7L2, ATP9B, HYCC1, CCZ1B, EPHA6, INCA1, DUSP23, EPHA5, ZC3H12B, C1orf52, EIF3CL, CDH11, ENTREP2, MRPS17, ITGA9, ARHGEF3, WBP11, ZC3H15, DCLK2, KLF3-AS1, MMP17, MISO1, ATP6AP2, ZNF391,
RYR3, NDUFAF6, KIRREL2, TEX2, AP1AR, PTGR1, LOC646903, ANAPC1P1, CCDC169, SYNPO2, CAMSAP2, NEK10, SEH1L, TRPC4, VPS37B, BAIAP2, CCDC9, ARGLU1, GNA14, REP15, KPNA3, TOMM34, NIPSNAP1, ADRA1D, ERICH3,
CRMP1, GPR22, ANKRD20A5P, LOC284441, B3GALT1, ANKRD42, DUSP5P1, MAP4K3, FBXW12, SETD3, KIAA1671, USP46-DT, DCAF13, NPTN, DMD, IDS, PCDHB2, HTR1A, UTP4, BTC, CUL1, MIF, YIPF4, ATP6V1E1, DSCAML1,
GRIA1, EPB41L4A, KLHL36, NRL, TRPC1, TBPL1, NDUFAF7, NIBAN1, UBLCP1, NCOA2, EPHA5-AS1, VPS50, TTC23L, CLIC2, LOC100128979, ZNF286A, KYAT3, DYNC2LI1, PLPPR3, CEBPD, EIF4E3, GTF2H5, GINS2, POLR3E, PALS2,
POTEM, METTL26, PLAA, RALB, COG5, LRP3, NOS1AP, NELL2, CALM3, CABP7, PYCR3, DDX49, SMIM11, MMAA, CASD1, SCHIP1, PCDH1, NOCT, LYRM9, AGAP2, MAPRE3, LOC391334, IBSP, TOGARAM1, SIRAL1,
ZFP69B, B4GALNT1, NDFIP2, CALM2, PPP2R5C, TNFRSF4, KCNMB2, KCNQ2, TOR1A, ZNRD2, CCDC77, LRP12, ARMC9, PPP4R4, ZNF883, MOCS3, ARPC3, GRIN2B, TNKS2, ARPC1A, HOMER2, TG, ZDHHC14, CFL1P1, BCL11B,
LRRC27, CCN2, PRKCA, CCDC43, C2orf72, RAMP1, LOC100132304, SLC25A16, USP9X, RNF6, CPLX2, F12, PTPRU, RALGPS2, FEZF2, ZNF831, SEMA6B, GLT8D2, WNK4, ARL6, LUC7L, RAPGEFL1, HDIP1, GOLGA7B, SCN3B,
CTPS1, PARP8, YWHAB, LRRN2, DBN1, RGL1, TSPYL2, DAP, LINC01547, H2BC12, CALU, TLK1, COG1, FAR2, DNAL1, C1QL2, PLPPR5, DLG2, PPP6C, ITGA4, SORT1, AK5, ZNF91, SYT17, RRAS2,
ANKRD20A8P, PSTK, AFAP1, TASP1, NR3C2, VSTM2L, MFSD12, PPP1R2B, NOL9, C7orf57, ADD2, ANKRD20A9P, NEUROD6, SPHKAP, UBE2W, FOXD4L3, GABRA5, TNFRSF10B, RNF10, RAD18, SH3BGR, SDAD1, CEBPA-DT, LRRC7, SCN8A,
ANKRD33B, FBXO3, CHM, CYFIP2, PFN2, RMDN2, WDR47, SHBG, RNASEH1, MINK1, TMSB4XP8, LRRC37B, GABRB3, TEKT5, CARMIL2, TMEM242, C1D, PAPSS1, HUNK, RSPO3, PVT1, SIPA1L3, CFL1, MYLK4, LSM3,
REXO1, NOVA2, JAKMIP1, SMARCA4, HBZ, PROS1, SNRPB2, CPNE6, MAPK1, RNF11, BTBD1, TENM2, CSRNP3, XPO7, E2F3, TMEM254, KIT, STXBP5, BABAM2, CCNH, QTRT2, ABI1, DPY19L3, SLC60A2, GPR27,
SMPD3, ESYT2, SHISA7, ATXN10, CCDC85B, PLAC9, CLMP, MEIG1, OTUD6B, AFF3, OVGP1, E2F5, DPP6, MAP3K7, RAD51C, SERTM1, CFAP221, COA8, PPP1R7, DNAJC11, TRNT1, LMTK3, MLLT3, ARID5A, PSRC1,
MECR, ATL1, SHANK3, KLHL2, QSOX1, MAP2K5, RBBP5, ALKAL2, ELMOD1, PARVA, C8orf44, AKAP5, PLXDC2, SEPTIN3, TTC9, KCNAB1, USP10, RPEL1, ATP2B1, SYTL5, DCAF11, CNIH3, SUSD4, B3GALT6, CYP4F35P,
DNAJB5, TAF10, GTPBP4, CCDC62, HNMT, LIMD2, CCNC, BCAS4, ABHD17C, DLG4, ZRANB3, TMEM150C, SLA, KPNA4, LOC728673, HPCA, MIR7-3HG, ADORA2B, C11orf97, GRB14, CPE, IL27RA, B3GAT1, TDRG1, CELSR2,
GRIP1, PDS5B, POPDC3, PPM1E, LPAR3, GUF1, POMK, CHST8, PTPRE, SPEG, GNG10, DNAJC14, ATP6V1D, DUSP6, PGM5-AS1, RAP2B, SSUH2, COX7A2L, SPANXN2, NOP14-AS1, EXO1, TMEM200A, CACNA1E, ZMYND11, YWHAEP5,
CCSER1, AZIN2, LDB1, ADRB2, TBC1D8B, LRRC2, ANKRD20A3P, NEBL-AS1, FDX2, TESC, PPIL6, DYRK3, GSKIP, NCLN, ARPC4, TMEM243, HTR4, AVL9, CENPW, EPHA7, IQSEC2, SLITRK4, SAMHD1, TAFA1, CDC42BPB,
SNX13, TCF20, PELI1, NECTIN1, MARCHF4, CHST9, ATRN, NRP1, SLC24A3, CARM1, CEBPB, PCDHGA4, UCHL3, SEL1L2, TACC2, RECK, SEC61B, UBQLN2, DPYSL4, EGR2, PJA2, CMAS, POTEKP, MYCL, ACVR1,
LINC-PINT, MCOLN3, CHERP, FAM131A, ASNS, STX17-AS1, SLC12A5, RHBDD2, DGKZ, GARIN1B, GPATCH11, KDM1B, CYB5B, LIN54, PPP6R1, PRKAR2B, GPD1L, NABP1, ARHGDIB, CAMK2B, GVINP1, TOMM5, DCC, WDR1, ERCC8,
BCR, LINC00239, PPM1M, GDAP1, MCTP2, CCDC170, RIMBP2, UTP20, LEF1-AS1, CFAP44, NOP16, DDN, RAB8B, STK36, EPCAM, NSF, ERLEC1P1, PDHB, KDM2A, DUSP8, ANO5, TTC3, CAMKV, NLGN4X, FGF13,
YTHDC2, DAP3, PCDH8, CLEC4G, EIF4A1, TBC1D30, CLVS1, MTIF3, SEC63, NDC1, CCDC171, BNIP3L, NOLC1, MTA3, TMEM198, SRPX2, LINGO3, SLC17A7, CD24, PAK1IP1, MAD2L1, AGPAT1, AOX1, SHANK2, IFRD1,
ANKRD20A7P, ZFYVE27, DCDC1, NME2, RGS14, GATAD2A, TNNI3, MPPED1, PHAF1, BRAF, JMJD4, RAB7A, LOC400684, TTC39C, SRD5A3, RPGRIP1L, SRP14P1, PIM2, ATP5F1E, BLTP3B, NME2P1, BBOF1, ARRB2, PTPN1, MIA2,
PGBD5, FAM171B, SPRY1, SGIP1, ASPDH, CNTN1, RYR2, PSD, KAZALD1, PMM2, GPATCH2, SLC16A2, ING5, POMZP3, FBXO21, WARS2, TRIM33, CEP19, ANKRD19P, WDR26, MEGF9, DGKH, STRN4, SPA17, SLIT2,
MTCL3, NHP2, TSPAN5, FLACC1, C16orf46, PCDH15, MLF1, ZNF101, FAM220A, ESD, RABL2B, NSMF, CHD3, CLINT1, NLGN1, NT5C3B, SDHAF4, ABCC12, KREMEN1, P2RX2, ATP2A2, MZT1, CFAP92, NYAP2, WNT10A,
LINC01116, EXTL3, ZDHHC23, CDK5R1, FOXD4L4, PTPRG, RNF150, ATP5PD, MYBBP1A, LEMD3, RASL11A, THOC7, MNT, GGN, MTUS2, PCNX1, HTR7P1, FOCAD, DNAJC24, HTT, MR1, CAMK1G, NUMB, DDX10, CCDC71L,
LY6H, RCOR1, FAM174B, C2CD2L, TEAD1, SRSF5, LOC100129291, CISD3, ZFTA, TP53RK, MARCHF5, PARM1, WBP11P1, RSPH10B, SLC27A2, UBR5, DNAH9, NLGN2, YY1P2, ENOX1, SLC25A23, VDAC1P1, RAB36, CNTNAP5, WDR17,
PABPC1L, ST8SIA3, SNX2, PPP1R2, MOK, MYH9, LINC01551, ERLEC1, FAM193B, ABHD17A, DCTN1-AS1, SMIM30, TK1, EDEM1, KRTAP4-8, PRICKLE1, BRINP1, UBE2D1, NEK2, LY6E, DUSP19, NXN, SPATA33, BEND4, UBXN2B,
YWHAH-AS1, NAA30, RPL26L1, ACP1, CCDC32, RBM11, SLC4A10, TRMT61A, MTOR, SMARCA1, GSPT1, GASK1B, SAP30BP, TIPRL, ENTPD7, YARS1, HLCS, JPH4, CBX6, LACTB, SLC1A1, RUBCN, NCEH1, OCIAD2, SLC39A3,
MAP2K4, CHST15, ABITRAM, IFT81, CEP41, RIN1, NSUN2, GPALPP1, YWHAE, MYOZ2, SEZ6L, FAM90A1, LRRTM1, EFNA3, MRPS27, SOWAHA, TMTC1, CORO2B, STUM, CCN1, GALM, CACNB1, RSPH14, SKIL, SLC4A7,
ARMC1, TMEM255B, BMAL2, EFCC1, GMCL2, TBCD, DRC9, AGAP3, EIF3C, SETMAR, PLCB2, MAL2, LONRF1, KCNH3, ZNF440, HDGFL2, DOCK9, PRKAG2, CLPSL1, A1BG, ADGRB3, ATP8A1, DENND1A, PPP2R2B, ZNF510,
GRID1, GPR85, DDAH1, CCDC196, NKIRAS1, PROC, NAT16, SYNPO, COPS8, NR4A3, RC3H2, NDUFAF2, NDUFA5, DAAM1, LINC00319, TFDP2, INSL5, PIERCE1, USP32P1, MIPEP, SLC30A5, RBM15B, DIAPH2, EXD1, LINC00552,
MTMR12, DLGAP3, GDI1, GLRX5, EPHA4, RGS7BP, SLIT3, LIG4, LETR1, TMA16, SLITRK3, CORO7, POU3F3, LOC145837, MLLT1, LOC100129361, SYDE2, RIIAD1, FAM78B, LARGE2, GALNT18, OTUB2, FAM149A, CELF3, ST6GALNAC6,
RAB15, SHISA6, CEP83, SMARCD1, ERO1B, ZNF804A, CABCOCO1, MBD4, LOC100132147, FMNL1, GFOD1, NDST3, NIP7, PCDHB4, SSBP4, ULBP2, TSGA10, LYVE1, SIPA1L1, SPMIP2, NPY5R, SAMD15, NNAT, GRM7, NUDT9P1,
DYDC2, CALCOCO1, WDR77, IFNGR2, CBFA2T2, ATXN3L, DCPH1, SPATS1, LCN1, SHCBP1, CCDC87, DNAJC5, CYP46A1, PTPRO, NAPA, DDX4, CCDC92, BZW1, GRK3, IFT20, B9D1, RRP7A, VTI1A, TRMT6, KIAA0753,
CNOT9, DPF1, GEMIN8P4, TNR, RASGRF1, SEC23IP, PROKR2, GLYR1, TTLL10, BEX4, ADCY9, SAXO4, SAXO2, KRT222, MGC45800, ZNF473CR, C2orf80, AREG, ACOT8, GRIN1, FBXL8, SMAP1, CHRNA1, CAMK1, NUS1,
CREM, PCDH19, ZNF37A, DPM1, EPS15, ANKRD30BP2, DNAJC28, VPS18, CFAP206, DNAAF11, C20orf96, RALYL, PABPC4, MTPN, WDR44, PPP2R5E, SYNJ1, THY1, OR52E8, FRY, GSPT2, KCNIP4, GSR, ZMAT2, SUMO1,
ATF7IP2, ZNF354A, BANF1, TMOD4, PAIP1, NDUFS5, CALM1, PPP2CA, FAM171A1, TEF, MPV17L2, SULF2, NME1, B9D2, DDX28, IRX5, RAB12, WDR7, TRIM71, ZNF26, TOP1P1, UBE2E2, CTAGE1, RAD54L, SUGCT,
ENY2, GTF2B, KCNN1, PPP1R16A, ST3GAL2, FLJ12825, DEAF1, PPP3CA-DT, TRAF7, BTNL8, UBE2S, FABP3, RNF2, RHEB, CNRIP1, RBFOX1, CNR1, NUDT1, ULK1, FANK1, CNOT12, CAPRIN1, LARS1, CTAGE11P, ZNF615,
ABCE1, WIF1, PSMB3, KCNJ1, FAM95B1, DNAJC25-GNG10, RBM22, RASAL1, EP400, MOXD1, PAM16, DAW1, DPH2, SYN3, KIAA1217, VCPIP1, STAP2, DNAJB11, GRSF1, DDX54, ZSCAN5A, NAGPA, MED15, RABL2A, GTF2H1,
ORC5, TRIQK, GEN1, ANKRD20A13P, L3MBTL1, SLC38A6, RAPH1, XYLT1, C10orf88, ADGRB2, IPO11, LOC645166, B3GALT5-AS1, KHDC3L, EPN2, SAYSD1, FAM43A, LRRC4B, USP12, GNAZ, MYH10, PRXL2A, LINC00632, RAB6A, RTN4RL2,
DNAJC10, SLC25A22, MIB1, BBS12, GRIK4, NUDT17, NETO2, FNIP2, LOC442517, MAPKAP1, CEBPE, MANSC1, UBALD1, ABR, THSD7A, CHSY3, SLC7A1, BAHD1, CCAR2, MED19, ANKRD20A12P, CIBAR1P2, BRD4, NOG, PRDM15,
EFR3A, MAP3K10, NDUFAF4, SYT16, FARSB, NPTX2, ACRV1, FKBP1A, ZNRF4, MINDY4, DNAAF10, HNRNPH2, TTC14, NSMCE3, LOC100288911, MED31, PBX2, MAN1A2, BASP1, SLC51B, VPS13A, ZNF518B, NRIP1, GPR26, AKAP10,
CCNK, SORCS3, PRCC, SLITRK5, EXOC4, ATP5MK, NALF1, STK38, AAK1, KLHL4, ANKRD45, ZNF592, CD226, IGFL4, NRIP3, FOXP1, VPS26B, AASDHPPT, ZC3HAV1L, RSPH4A, FAM204A, EXD2, LMAN2, ZBTB9, NAF1,
CAV2, EVPL, ICAM5, SPTBN2, MATR3, MOB3A, RAB3D, MYCNOS, WDR5, CCDC148, METTL8, SH3RF3, MORC1, CRPPA, NAMPT, EFR3B, AZI2, ZNF736, CAPZA2, ATR, PNPLA3, MIR22HG, SNN, IFT74, TEX15,
PUM3, NEURL1B, PUS10, HSPBP1, GMCL1, HTR3A, UBE2Q1, WDR3, MBOAT2, TIPE3, FYB2, FLJ38576, TMEM272, ADAM32, RPE, CSNK1G1, HS6ST2, CTAGE6, C22orf31, PPM1F, PTPN14, GPR179, RPRML, MRPL49, TXNDC9,
ARC, KCNG3, MPP2, ABHD12, GP1BB, UBAP2L, NLGN4Y, AMFR, LRRC75A, TRIM2, UHMK1, SERAC1, ZNF69, CWF19L1, PGM2L1, ARHGDIA, PCSK7, AP3B2, NAV1, WIPI2, TPRG1L, APP, TAF7L, IMMP2L, SPINK8,
CRIM1, DRP2, PTRH1, CEP126, C8orf48, POLR2L, RAB8A, UBA5, FBH1, TCERG1, DPYS, FBXL18, CASC2, C11orf24, TRIM15, WDR13, KCTD1, MIS18A, PSPC1, TRPC5, MYL6B, HDAC2, DRAP1, GOLT1B, RPA4,
SLC25A30, INTS1, INTU, HDLBP, NUDT3, CNN1, PTGES, DYNLRB1, SESN1, TUSC2, BTF3L4, BCAP29, ODF2L, WDR86-AS1, CA7, CCND3, M6PR, JPH1, RNASEH2C, NOB1, DIPK1A, FAM32A, GUK1, PABIR2, PPP1R36,
CYSRT1, RPL39L, GDF10, TMEM130, CISH, WIZ, ZNF75A, HHIPL1, PPP1R13B, ZMYM3, IQCJ, RHOJ, IP6K1, GMIP, MCCC2, OLA1, LRP11, BRF2, MRTFA, ATP5PF, CADPS, PIK3AP1, ZMAT3, RBM24, FOXJ3,
HACD2, LINC00158, LZTS1, TTF2, ANGEL2, C1QBP, LARP1, ZHX1, NR1I3, EGF, GLOD4, C10orf67, TRAF5, BHLHE40, FBXO38, GRAP, ANGEL1, UBQLNL, EML4, IPPK, PTPRS, BORA, SANBR, LOC643923, PSMA5,
SRD5A1, SPICE1, MACROD2, CMPK2, CHRNB1, ARHGAP44, SLC4A8, TXNDC17, PHYHIP, KHSRP, LAMC3, ADIPOR1, GCNA, FAM181A, LPCAT1, C1DP3, MRPL50, EGR4, TRAIP, BBS5, A4GALT, HEY1, MRPL55, BCL11A, C1QTNF9B,
CHST7, COQ2, TXNL4A, ATP5MC1, THBD, DPM2, CMTM8, ZNF488, MRPS33, SYT1, RHPN1-AS1, CACNA1H, SLC30A9, ZNF771, CIBAR1, PA2G4, ANXA7, ANKRD7, LYPD1, VCPKMT, RCN1, TTC13, TYW2, CFAP251, DZANK1,
PCDHB5, EFCAB6, BATF3, SOBP, RAC1, BAAT, CEBPA, TMEM106C, UBE2R2, PDHA1, PDHX, MAPRE2, MDH1B, RAB6C, RUVBL1, CLPSL2, TRAPPC5, LMO7, NLGN3, SIGLEC11, ZMYM2, SLC3A1, PHLDB3, HBG1, SPTLC1,
NIFK, LOC100130331, MTMR3, GALNT17, LRRC10B, DBF4, C2orf66, CHCHD3, NCDN, LSAMP, TMEM44, CGB1, STX12, LRPAP1, RBM26, FAM9B, BEX2, KLHL23, ABHD6, SLU7, TPM2, LOC729683, STRADB, TMEFF1, ERGIC1,
TAOK1, DAPK1, MTRES1, TRIM24, UBE2J2, DNAAF5, SYN1, ITGA1, KSR1, ZKSCAN3, TENM4, KCNK4, SNX3, EDN1, TSGA10IP, DRG2, TRAP1, CCDC88C, HYKK, C1QTNF7, EDN3, BOC, STX6, TMEM131L, EGR3,
NNT, ZNF71, STRN3, GCNT1, FAM194C, NRBF2, DDI2, SNAP29, FHOD1, ARV1, APEX1, TTL, RFLNB
